negative regulation of gap junction assembly
Macaca mulatta, Gene Ontology annotations

Any process that stops, prevents or reduces the frequency, rate or extent of gap junction assembly.

Identifier: GO:1903597
Synonyms: down regulation of gap junction assembly; down-regulation of gap junction assembly; downregulation of gap junction assembly
Parent terms: is a negative regulation of cell junction assembly; is a regulation of gap junction assembly
Regulates: negatively regulates gap junction assembly
Aspect: biological process
Evidence codes: IEA electronic annotation

Genes annotated directly (2):
- ACE (angiotensin I converting enzyme): involved in, IEA
- IL1B (interleukin 1 beta): involved in, IEA
